Organism: Drosophila melanogaster
Source: Gene Ontology annotations
Aspect: cellular component
Evidence codes: EXP inferred from experiment; IBA biological aspect of ancestor; IDA direct assay; IEA electronic annotation; ISM sequence model; ISS sequence or structural similarity

Genes annotated directly (51):
- Arl8 (ADP ribosylation factor-like 8): located in, IDA PMID:16537643; IDA PMID:30590083
- Lamtor5 (Late endosomal/lysosomal adaptor, MAPK and MTOR activator 5): is active in, IBA | located in, IEA
- Vps39 (Vacuolar protein sorting 39): located in, ISS; IEA
- cathD (cathepsin D): is active in, IBA | located in, IDA PMID:21923734
- betaGlu (beta glucuronidase): is active in, ISS | located in, IEA
- Rab6 (Rab6): located in, IDA PMID:30111579
- CG2493 (uncharacterized protein): is active in, IBA | located in, IEA
- Nprl2 (Nitrogen permease regulator-like 2): located in, EXP PMID:24786828; IEA
- Iml1 (Increased minichromosome loss 1): located in, IDA PMID:27166823
- Nprl3 (Nitrogen permease regulator-like 3): located in, EXP PMID:24786828; IDA PMID:25512509; IEA
- Syx16 (Syntaxin 16): located in, IDA PMID:19158398
- dsb (debris buster): located in, IDA PMID:24412417
- cer (crammer): located in, ISM PMID:22150223
- Cln3 (Cln3): is active in, IBA | located in, IDA PMID:19028667
- CG3376 (uncharacterized protein): is active in, IBA | located in, IDA PMID:37992718
- mio (missing oocyte): located in, IDA PMID:25512509; IDA PMID:27166823; IEA
- Wdr24 (WD repeat domain 24): located in, IDA PMID:27166823; IEA
- bchs (blue cheese): located in, IDA PMID:19176804
- Vps13D (Vacuolar protein sorting 13D): located in, IDA PMID:29307555; IEA
- CG1827 (uncharacterized protein): is active in, IBA | located in, ISS
- CG42638 (uncharacterized protein): located in, IDA PMID:19041749; IDA PMID:26387958
- Ppt1 (Palmitoyl-protein thioesterase 1): is active in, IBA | located in, IDA PMID:18719403; IEA; ISS PMID:12909364
- RagA-B (Ras-related GTP binding A/B): is active in, IBA | located in, IEA
- Epg5 (ectopic P-granules autophagy protein 5): is active in, IBA | located in, ISS; IEA
- stac (staccato): located in, EXP PMID:27323327; IEA
- Ids (Iduronate 2-sulfatase): is active in, IBA | located in, ISS; IEA
- Rab32 (Rab32): located in, IDA PMID:22348149
- asrij (asrij): located in, IDA PMID:22110713; IDA PMID:24707047
- Nup44A (Nucleoporin at 44A): located in, IDA PMID:25512509; IEA
- cd (cardinal): located in, IDA PMID:21746852
- CREG (Cellular Repressor of E1A-stimulated Genes): located in, IDA PMID:25173815
- Syt7 (Synaptotagmin 7): colocalizes with, IDA PMID:17709738
- dor (deep orange): located in, IDA PMID:10549280
- CG14969 (uncharacterized protein): is active in, IDA PMID:39143098
- CtsL1 (Cathepsin L1): located in, IDA PMID:25173815; IDA PMID:33112206; IEA
- Trpml (Transient receptor potential cation channel, mucolipin): located in, IDA PMID:19041749; IDA PMID:26387958
- Sgsh (N-sulfoglucosamine sulfohydrolase): is active in, IBA | located in, ISS
- Sap-r (Saposin-related): is active in, IBA | located in, IDA PMID:28389479; IEA
- Idua (alpha-L-iduronidase): is active in, ISS | located in, ISS; IEA
- Lamtor4 (Late endosomal/lysosomal adaptor, MAPK and MTOR activator 4): is active in, IBA | located in, ISS; IEA
- lqf (liquid facets): located in, IDA PMID:19305132
- ClC-b (Chloride channel-b): is active in, IDA PMID:39143098 | located in, IDA PMID:26098226; IDA PMID:28579255
- Tsp42Ej (Tetraspanin 42Ej): located in, IDA PMID:14963491
- wcy (wacky): located in, IDA PMID:26812014; IEA
- Vps16A (Vacuolar protein sorting 16A): located in, IDA PMID:24554766
- Arf1 (ADP ribosylation factor 1): located in, IDA PMID:24707047
- Ppt2 (Palmitoyl-protein Thioesterase 2): is active in, IBA | located in, IDA PMID:18719403; IEA
- N (Notch): colocalizes with, IDA PMID:20482700
- psidin (phagocyte signaling impaired): located in, IDA PMID:17208189; IEA
- car (carnation): is active in, IBA | located in, IDA PMID:10549280
- Wwox (WW domain containing oxidoreductase): located in, ISS; IEA

Genes annotated directly: is active in, ISS (4):
Gal, Pld3, Hexo1, Ect3

Genes annotated directly: located in, IEA (14):
CG8460, CG5149, emp, Atg17, Rab30, nopo, RNaseX25, beta-Man, CG14435, Lamp1, CG5731, CG15117, CG7997, CG3526

Genes annotated directly: is active in, IBA (31):
- Bace (beta-site APP-cleaving enzyme)
- CG10104 (uncharacterized protein)
- CG10474 (uncharacterized protein)
- CG12194 (uncharacterized protein)
- CG15533 (uncharacterized protein)
- CG15534 (uncharacterized protein)
- CG17134 (uncharacterized protein)
- CG17283 (uncharacterized protein)
- CG31661 (uncharacterized protein)
- CG31926 (uncharacterized protein)
- CG31928 (uncharacterized protein)
- CG33128 (uncharacterized protein)
- CG4080 (uncharacterized protein)
- CG4372 (uncharacterized protein)
- CG5860 (uncharacterized protein)
- CG5863 (uncharacterized protein)
- CG6508 (uncharacterized protein)
- CtsB (Cathepsin B)
- LManI (Lysosomal alpha-mannosidase I)
- LManII (Lysosomal alpha-mannosidase II)
- LManIII (Lysosomal alpha-mannosidase III)
- LManIV (Lysosomal alpha-mannosidase IV)
- LManV (Lysosomal alpha-mannosidase V)
- LManVI (Lysosomal alpha-mannosidase VI)
- mrva (minerva)
- mv (mauve)
- Pgcl (Pepsinogen C-like)
- Rab7 (Rab7)
- Rab9 (Rab9)
- RagC-D (Ras-related GTP binding C/D)
- Vps33B (Vacuolar protein sorting 33B)

Genes annotated directly: located in, ISS (4):
- CG13442 (uncharacterized protein)
- CG18278 (uncharacterized protein)
- CG4025 (uncharacterized protein)
- Gba1b (Glucocerebrosidase 1b)

Further genes annotated to more specific terms (72):
CG10681, Rab18, comm, Vps16B, CG13516, CG42566, spin, CG14767, CG13510, Rab3-GAP, Rilpl, Rab39, Vha68-3, Hgsnat, CG1161, BHD, CG13559, Synj, BORCS6, Cln7, MFS9, zda, Vha68-1, CG32225, path,
CG4250, Snapin, CG32280, Svip, pHCl-2, HPS4, Tmem63, TER94, BORCS5, CG32590, CG13511, Lrrk, CG30269, lt, VhaAC39-1, Lamtor1, Atg8a, sw, CG30196, Wdr59, CG6707, Blos1, CG12645, VhaAC39-2, Vha68-2,
Blos2, acs, Syx1A, Naglu, Npc1a, CG12012, Sec13, Rab2, Vamp7, Hmt-1, BORCS7, CG1265, Recs1, CG42565, TBC1d7, Sk2, CG7523, Vps11, CG13784, CG30273, Ctns, tty

GO term: lysosome
A small lytic vacuole that has cell cycle-independent morphology found in most animal cells and that contains a variety of hydrolases, most of which have their maximal activities in the pH range 5-6. The contained enzymes display latency if properly isolated. About 40 different lysosomal hydrolases are known and lysosomes have a great variety of morphologies and functions.
Identifier: GO:0005764
Parent terms: is a lytic vacuole
Child terms with annotated genes: lysosomal membrane (84); secondary lysosome (17); endolysosome (4); lysosomal lumen (2)
